# X-linked immune dysregulation with inflammatory bowel disease due to ELF4 deficiency

Organism: Homo sapiens
Source: Orphanet rare diseases and associated genes

Associated genes (1):
- ELF4 (E74 like ETS transcription factor 4): disease-causing germline mutation(s) (loss of function), PMID:34326534

Identifier: ORPHA:676125
Parent terms: is a Immune dysregulation with inflammatory bowel disease; is a Rare hereditary autoinflammatory disease; is a Immune dysregulation disease with immunodeficiency; is a Unclassified autoinflammatory syndrome
